Cycling stem cycling crypt base columnar PDB:200050 Daughters heavy rep 1
Homo sapiens, Enrichr library ProteomicsDB 2020

Set type: proteins with high abundance in a cell line or tissue by mass spectrometry
Resource: https://www.proteomicsdb.org/

Genes (408):
RPS7, ZNF706, RBM39, DSP, GNB2, RPS23, MED19, TRIM2, HNRNPA3, DDX5, NFIX, ADAT1, MAPK13, CLINT1, RMDN3, FKBP2, TFG, DAB2IP, ACADS, ATP1A1, MYO15B, DCAF8, ACTR1B, SCP2, SESTD1,
STARD13, COQ9, RPS25, EHHADH, ACP6, PPIP5K1, CASP6, MDH1, ISCA1, SHMT1, FAHD1, DOCK1, ACSL5, MYO5B, ENTPD5, EPHB2, TMLHE, ENDOG, GTF2IRD1, MCU, SUCLG1, FBXO11, QDPR, PKLR, NDUFC2,
ANP32E, KRT9, HSPA8, ICA1, RTCB, H1-0, SUCLA2, RPL38, TCEA3, SF3A3, PCCB, ATP5F1B, ERLIN2, LIMK2, NDUFA6, PPP2CA, CPSF4, CHDH, ST3GAL4, SNU13, HNRNPF, SNX14, TAF9, LIAS, TRPM7,
MANSC1, RPS5, PDHB, RBM47, NDUFV2, UBE2K, MMUT, CTNND1, NDUFS1, TJP3, ELAVL1, MSI1, ZBTB1, SLC25A5, RPS16, NACC2, DNAJA2, CRADD, ANXA4, SPHK2, TENT2, SEPSECS, CKMT1B, POLI, SSR3,
KDM6A, NFIA, NMNAT3, RPL19, ETFDH, DDHD2, RFK, PBLD, HNF4A, CLPX, ZMIZ1, PHB1, ARHGAP39, RPL31, COPZ1, ABCG2, PRPSAP1, HPRT1, PCBP1, ALDH2, EPB41L3, RPS10, DHRS1, MLX, CEP164,
DHX32, ANKS4B, TUBA4A, RPL14, AK2, FOXP4, ENO3, COBL, TMEM102, PPP2CB, NDUFS8, CPS1, DCD, SNX4, SMAD1, OAT, USH1C, PDCD4, ZDHHC13, TBC1D2, CNOT4, SLC12A2, DHRS11, CPQ, FCER1G,
RPL15, SNX7, PRDX4, UQCR11, AMOT, ALDH1A2, SH2B1, PAPSS2, KRT1, CDS1, ACO2, ALDH1L1, CBR4, HKDC1, UPRT, MAOB, NXT1, ARID4A, PANK3, CNOT8, HELB, RHOA, IDH3A, MAN2B2, OCIAD2,
PHF12, DNAJB11, CSPP1, IFRD2, MAPK3, GIPC2, NKIRAS2, HNRNPM, NGEF, ACAD11, TSC22D1, SBF2, USP40, VDAC3, GPD1L, RPL10, DECR2, PDSS2, ATP8B1, TTC21B, FBXO21, ATP5F1A, SREBF2, PPID, STK25,
MUL1, PCCA, HSD17B8, PICALM, P2RX4, XYLB, ATP1B1, SRI, YWHAQ, ZNF703, PURA, RPS3A, SOX9, PLEKHA6, NDEL1, IVD, MRPL18, RPS6, NPEPL1, BPNT1, FNTB, DDX3X, TPCN1, SYNCRIP, RPE,
LSM2, PLXNA2, TIMM8A, SH3PXD2A, DERA, NUCB1, KIAA1217, ACO1, TFAP4, RPL13, SNRPE, U2AF2, LARP6, AUH, PRODH, KATNAL2, GPX2, RUVBL1, COQ3, RPL24, IRF6, CHGB, RPS26, PYCR3, MDH2,
TRERF1, PSMB3, PISD, RPS8, GLRX5, TRIM32, TRPM4, RPSA, KIAA0319L, FBXL8, TADA1, MYO7B, BDH1, GNB1, ISCA2, HADH, ALDH18A1, GMDS, HSPA9, MED31, MPC2, TBL1X, FSD1L, PKP1, FAM3A,
ALDH1B1, TALDO1, SLC25A15, ITGB8, TPD52, FAM120C, ACAD8, RPL12, DNAJC6, ATP12A, PSMA4, SLC43A2, TIMM13, PI4K2B, NDUFV1, ABHD6, TUFT1, ANP32B, CCT3, FAAP100, ZBTB2, NUDT2, IDH3G, LYZ, UQCRC1,
XDH, COX7C, HNRNPK, PABPC1, PSMA2, PUS10, NDUFAB1, DCLK1, DPYD, WDR20, AP2A2, GPD2, CYCS, RPS24, COQ7, CBFA2T2, TUBB8, RPL35, DEPTOR, ALDH6A1, ETFA, RPL32, MPP1, RGL2, MYO1A,
ANXA13, MYH14, FAU, PLD1, ALDH9A1, TRPC1, LONP2, RPS19, GPATCH1, CENPV, MED10, KHK, PDK2, PCBP2, MAPK1, PPP1R1B, TXN2, FKBPL, PANK1, RPL7A, PLS1, GALM, NANP, PDP2, YES1,
THAP4, HMBOX1, MIS12, SENP6, NCOA2, ARG2, RABIF, BRMS1, TTC38, SNRPD3, NFIB, PGM5, C1GALT1C1, RPP25L, SELENOF, RPL23, PHF21A, LYST, MTUS1, RPS2, PDZD11, FAAH, GRB7, SEPHS2, ABCB6,
TNRC18, BARD1, REST, NFU1, EVI5, OGDH, DDOST, TNRC6C, SLC12A7, RPL30, OSBPL6, MYO1D, KRT75, TIMM9, FBP2, H1-5, ATL2, GCAT, GDPD1, AHDC1, PLEKHA7, VDAC2, SIK2, PLCB3, HNRNPLL,
TARDBP, RPS6KA1, ME2, UBP1, DSTYK, VGLL4, FIS1, CTNNA1
